Organism: Homo sapiens
Source: Enrichr library DisGeNET
Set type: genes associated with a disease
Resource: https://www.disgenet.org

Genes (11):
- FZD4 (frizzled class receptor 4)
- ATIC (5-aminoimidazole-4-carboxamide ribonucleotide formyltransferase/IMP cyclohydrolase)
- RPE65 (retinoid isomerohydrolase RPE65)
- LRAT (lecithin retinol acyltransferase)
- CEP290 (centrosomal protein 290)
- RPGRIP1 (RPGR interacting protein 1)
- NDP (norrin cystine knot growth factor NDP)
- TSPAN12 (tetraspanin 12)
- RD3 (RD3 regulator of GUCY2D)
- LRP5 (LDL receptor related protein 5)
- NMNAT1 (nicotinamide nucleotide adenylyltransferase 1)

Set: Congenital blindness
